GO term: positive regulation of mRNA splicing, via spliceosome
Species: Arabidopsis thaliana
Database: Gene Ontology annotations
Description: Any process that activates or increases the rate or extent of mRNA splicing via a spliceosomal mechanism.
Identifier: GO:0048026
Synonyms: positive regulation of nuclear mRNA splicing, via spliceosome; up regulation of nuclear mRNA splicing, via spliceosome; up-regulation of nuclear mRNA splicing, via spliceosome; upregulation of nuclear mRNA splicing, via spliceosome
Parent terms: is a positive regulation of RNA splicing; is a regulation of mRNA splicing, via spliceosome; is a positive regulation of mRNA processing
Regulates: positively regulates mRNA splicing, via spliceosome
Aspect: biological process
Evidence codes: IGI genetic interaction

Genes annotated directly (2):
- AtRZ-1b (RNA-binding (RRM/RBD/RNP motifs) family protein with retrovirus zinc finger-like domain-containing protein): acts upstream of or within, IGI with AtRZ-1c PMID:26721863
- AtRZ-1c (RNA-binding (RRM/RBD/RNP motifs) family protein with retrovirus zinc finger-like domain-containing protein): acts upstream of or within, IGI with AtRZ-1b PMID:26721863
